positive regulation of centriole replication
Mus musculus, Gene Ontology annotations

Any process that activates or increases the frequency, rate or extent of centriole replication.

Identifier: GO:0046601
Synonyms: up regulation of centriole replication; up-regulation of centriole replication; upregulation of centriole replication
Parent terms: is a regulation of centriole replication; is a positive regulation of cytoskeleton organization; is a positive regulation of cell cycle process; is a positive regulation of organelle assembly
Regulates: positively regulates centriole replication
Child terms with annotated genes: positive regulation of centriole elongation (7)
Aspect: biological process
Evidence codes: IEA electronic annotation; ISO sequence orthology; ISS sequence or structural similarity

Genes annotated directly (5):
- Sass6 (SAS-6 centriolar assembly protein): involved in, IEA; ISO
- Stil (Scl/Tal1 interrupting locus): involved in, ISO
- Plk4 (polo like kinase 4): acts upstream of or within, ISO PMID:22349705 | involved in, ISS; ISO
- Cpap (centrosome assembly and centriole elongation protein): involved in, IEA; ISO
- Nup62 (nucleoporin 62): involved in, IEA; ISO

Further genes annotated to more specific terms (6):
- Ccdc15 (coiled-coil domain containing 15)
- Cep120 (centrosomal protein 120)
- Cep295 (centrosomal protein 295)
- Poc1b (POC1 centriolar protein B)
- Ppp1r35 (protein phosphatase 1, regulatory subunit 35)
- Vps4b (vacuolar protein sorting 4B)
